regulation of hair cycle
Rattus norvegicus, Gene Ontology annotations

Any process that modulates the frequency, rate or extent of the cyclical phases of growth (anagen), regression (catagen), quiescence (telogen), and shedding (exogen) in the life of a hair.

Identifier: GO:0042634
Parent terms: is a regulation of multicellular organismal process
Regulates: regulates hair cycle
Child terms with annotated genes: positive regulation of hair cycle (2); negative regulation of hair cycle (1); regulation of hair follicle development (21)
Aspect: biological process
Evidence codes: IEA electronic annotation; ISO sequence orthology; ISS sequence or structural similarity

Genes annotated directly (7):
- Bmal1 (basic helix-loop-helix ARNT like 1): involved in, ISS; ISO
- Clock (clock circadian regulator): involved in, ISS; ISO
- Eps8l3 (EPS8 signaling adaptor L3): involved in, IEA; ISO
- Fa2h (fatty acid 2-hydroxylase): acts upstream of or within, ISO
- Nfatc1 (nuclear factor of activated T-cells 1): acts upstream of or within, ISO
- Nipbl (NIPBL, cohesin loading factor): involved in, IEA; ISO
- Per1 (period circadian regulator 1): involved in, ISS; ISO

Further genes annotated to more specific terms (24):
- Cdh3 (cadherin 3)
- Dkk4 (dickkopf WNT signaling pathway inhibitor 4)
- Fermt1 (FERM domain containing kindlin 1)
- Foxn1 (forkhead box N1)
- Fst (follistatin)
- Gal (galanin and GMAP prepropeptide)
- Hpse (heparanase)
- Inhba (inhibin subunit beta A)
- Krt17 (keratin 17)
- Msx2 (msh homeobox 2)
- Mysm1 (myb-like, SWIRM and MPN domains 1)
- Ngfr (nerve growth factor receptor)
- Numa1 (nuclear mitotic apparatus protein 1)
- Pkp3 (plakophilin 3)
- Smad4 (SMAD family member 4)
- Smo (smoothened, frizzled class receptor)
- Tert (telomerase reverse transcriptase)
- Tgfb2 (transforming growth factor, beta 2)
- Tnf (tumor necrosis factor)
- Tradd (TNFRSF1A-associated via death domain)
- Trpv3 (transient receptor potential cation channel, subfamily V, member 3)
- Tsku (tsukushi, small leucine rich proteoglycan)
- Wnt10b (Wnt family member 10B)
- Wnt5a (Wnt family member 5A)
